calcium:monoatomic cation antiporter activity
Sus scrofa, Gene Ontology annotations

Enables the transfer of a solute or solutes from one side of a membrane to the other according to the reaction: Ca2+(in) + cation(out) = Ca2+(out) + cation(in).

Identifier: GO:0015368
Parent terms: is a calcium ion transmembrane transporter activity; is a metal cation:monoatomic cation antiporter activity
Child terms with annotated genes: calcium:sodium antiporter activity (9); calcium:proton antiporter activity (2)
Aspect: molecular function
Evidence codes: IEA electronic annotation

Genes annotated directly (1):
- SLC8A3 (solute carrier family 8 member A3): enables, IEA

Further genes annotated to more specific terms (10):
- GHITM (growth hormone inducible transmembrane protein)
- LETM1 (leucine zipper and EF-hand containing transmembrane protein 1)
- SLC24A1 (solute carrier family 24 member 1)
- SLC24A2 (solute carrier family 24 member 2)
- SLC24A3 (solute carrier family 24 member 3)
- SLC24A4 (solute carrier family 24 member 4)
- SLC24A5 (solute carrier family 24 member 5)
- SLC8A1 (solute carrier family 8 member A1)
- SLC8A2 (solute carrier family 8 member A2)
- SLC8B1 (solute carrier family 8 member B1)
